Organism: Drosophila melanogaster
Source: Alliance of Genome Resources curated wild-type expression

Genes expressed here (1):
- acj6 (abnormal chemosensory jump 6): (adult stage, in situ reporter) PMID:18653555; (adult stage, in situ reporter) PMID:20808769

Structure: adult antennal lobe projection neuron VM5v adPN
Adult uniglomerular antennal lobe projection neuron from the ad neuroblast (ALad1) lineage with dendrites that mainly innervate antennal lobe glomerulus VM5v. This is the 15th cell type to be generated post-embryonically by neuroblast ALad1 (Yu et al., 2010). There are around three of these per hemisphere, they fasciculate with the medial antennal lobe tract and they are cholinergic (Bates et al., 2020).
Identifier: FBbt:00100386
Synonyms: VM5v adPN; VM5v_adPN
Parent terms: is a secondary neuron; is a adult antennal lobe projection neuron VM5; is a adult olfactory projection neuron; is a antennal lobe projection neuron to mushroom body; is a adult antennal lobe projection neuron to lateral horn; is a adult cholinergic neuron; is a adult uniglomerular antennal lobe projection neuron adPN
